Organism: Homo sapiens
Source: miEAA, GO Annotations indirect mature

microRNAs (15):
hsa-miR-95-5p, hsa-miR-3675-3p, hsa-miR-205-3p, hsa-miR-606, hsa-miR-6849-3p, hsa-miR-3926, hsa-miR-548s, hsa-miR-4684-5p, hsa-miR-877-3p, hsa-miR-16-5p, hsa-miR-10b-5p, hsa-miR-4786-3p, hsa-miR-3190-5p, hsa-miR-7-5p, hsa-miR-218-5p

microRNA set: regulation of phagosome maturation (GO:1905162)
